Relations of Homo sapiens CSTPP1 in MSigDB transcription factor motif sets, through Pathway Commons

CSTPP1 has its expression controlled by BACH1; CEBPA; JUN; RFX1; RUNX1; STAT5A.